Kinase: DMPK (DM1 protein kinase)
Species: Homo sapiens
Database: KEA3, PhosphoNetworks.rawKSI library
Content: substrates found on protein microarrays (PhosphoNetworks)

Substrates (22):
CD99L2 FGR GIT2 GRHL1 HEXIM1 LAS1L LINC00471 MTA1 NKX2-3 OTUD7B PHKG2 PINX1 PRKACA PTBP1 RNF114 RPS6KA2 SENP6 TGFB1I1 ZNF207 ZNF28 ZNF655 ZYX
